Organism: Aspergillus nidulans FGSC A4
Source: Gene Ontology annotations
Aspect: molecular function
Evidence codes: IBA biological aspect of ancestor

Genes annotated directly (1):
- ANIA_10675 (carbon-nitrogen hydrolase family protein): enables, IBA

GO term: omega-amidase activity
Catalysis of the reaction: a monoamide of a dicarboxylic acid + H2O = a dicarboxylate + NH4+. Substrates include 2-oxosuccinamate and 2-oxoglutaramate, which get converted to oxaloacetate and 2-oxoglutarate, respectively.
Identifier: GO:0050152
Synonyms: w-amidase activity
Parent terms: is a hydrolase activity, acting on carbon-nitrogen (but not peptide) bonds, in linear amides
Child terms with annotated genes: 2-oxoglutaramate amidase activity (1)
